Factor: tbp-1 (TATA-box-binding protein)
Species: Caenorhabditis elegans
Database: ChIP-Atlas target genes
Method: ChIP-seq peaks within 1 kb of the transcription start site, averaged over public experiments; at most 1,000 genes are listed

Genes ranked by mean peak score (1000):
ints-8, sre-23, ets-5, col-181, cfim-2, D1046.2, mrps-28, cye-1, F55A11.6, T13C5.6, C14F11.7, mpk-2, wrt-3, gcy-33, cpr-9, T02E1.2, C04A11.5, twk-5, M02F4.2, wdr-83, spe-15, sec-15, C28G1.2, chst-1, C41C4.9,
frm-7, F55C5.17, C04C11.25, nhr-255, F28H6.7, C46C2.5, srd-43, C01C4.3, nfm-1, anmt-2, snx-17, col-85, ZK1248.17, H41C03.3, klp-6, pcrg-1, E04F6.6, haf-9, ppat-1, egl-17, fbxl-4, pdl-1, T27A3.8, ZC455.1, gst-27,
gst-26, cox-6A, madf-11, nas-10, lact-7, Y75B12B.11, dhs-8, T04D3.8, bed-1, F33G12.3, B0284.3, twk-48, aqp-9, Y38F2AR.12, ZK1321.4, Y57G11C.22, nhr-41, ZC412.5, ZC412.10, C04A2.15, F08G2.5, srh-269, mom-1, lev-9, spig-12,
mpc-1, R07E5.11, Y4C6B.3, M04B2.7, egg-5, C52G5.2, tba-7, F12D9.2, col-185, unc-58, D2096.7, Y82E9BR.18, cyn-3, F31B12.3, K02C4.2, T25E4.1, Y22D7AL.6, cblc-1, ZK546.2, ZK546.19, ser-2, sor-3, W03C9.2, Y55F3BR.6, tos-1,
Y51H7BR.8, F22G12.4, Y43D4A.5, dos-1, mpz-3, mdf-2, zhp-3, rfgp-1, W01D2.3, K09C6.2, try-3, best-9, mma-1, R11.4, C14B9.3, T22A3.12, his-65, his-57, his-47, his-66, his-58, rocf-1, pqn-71, cyp-31A2, C03F11.4,
mdt-26, ift-43, fut-3, Y9C9A.8, C53B7.6, cutl-23, Y39E4B.6, W09G10.9, seld-1, clec-126, smvt-1, atgp-2, K05F1.6, Y43F8B.2, dgs-1, gcy-35, T04D3.5, ZK622.4, C29F7.2, tpra-1, pho-4, F44E5.4, hil-2, wdr-37, F42F12.14,
F42F12.11, ZK816.3, F47E1.1, nlp-4, F59C6.18, K08B5.1, lim-8, thum-1, his-68, his-67, alg-5, sre-13, pcyt-2.1, psmd-9, hrpl-1, C44B7.11, flp-23, upp-1, his-48, mrpl-36, his-6, his-5, exos-3, his-24, ZK154.6,
ZK154.5, srbc-38, C27A2.12, gasr-8, C26H9A.3, Y54G2A.45, his-18, his-17, frpr-13, his-62, his-61, C35E7.9, ajm-1, grl-26, aat-3, ftn-1, shc-3, snr-4, hecw-1, elmd-1, C16B8.3, twk-13, hsp-12.3, F38E11.9, srd-44,
C24H11.2, C24H11.1, tim-1, col-54, Y75B8A.23, pqn-59, F08G5.3, F22B7.9, C11E4.8, kvs-3, Y65A5A.1, ZK622.1, C55C3.8, cmtr-1, F14B6.3, hsp-16.49, hsp-16.11, his-50, his-49, his-28, his-27, K06C4.1, F07B7.8, K01A12.3, tyr-3,
hint-1, F21C3.7, Y38E10A.24, Y38E10A.22, F54H12.10, F02E11.7, T28F2.1, act-4, Y105C5B.9, hsp-16.1, rga-2, Y70C5A.2, R04E5.7, tyr-6, nduf-9, Y53G8AL.4, Y62E10A.3, F57A10.2, spe-9, nurf-1, sms-3, drap-1, Y80D4G.2, Y105C5A.1, trf-2,
his-54, his-53, his-52, his-51, his-22, his-21, his-20, his-19, twk-10, lipl-4, rpn-8, mrps-6, his-60, his-59, his-64, his-63, stn-2, his-44, his-43, his-16, his-15, his-12, his-11, unc-7, hsp-16.41,
hsp-16.2, C39D10.1, obr-2, C33A12.4, C33A12.3, F59C12.4, Y17D7C.6, cpz-1, his-2, his-1, his-41, C50F4.6, C28A5.6, mltn-9, dmd-5, F10C1.1, Y26D4A.21, C17H1.2, txt-4, srg-26, pqn-51, K11D12.14, his-4, his-3, ceh-2,
W03C9.1, eif-2Bgamma, C25F6.1, hrpr-1, fbxa-83, mdt-22, clpp-1, pas-5, C17D12.5, his-37, Y73F8A.14, his-40, his-38, mdf-1, his-32, his-31, C28G1.10, Y57G11C.8, K11H12.8, him-5, brd-1, K04C2.2, idpp-15, ZC21.10, pals-13,
K09E9.1, ndx-2, Y59E1A.4, C37A5.7, Y70C5A.3, cbl-1, cls-2, R107.5, rbm-34, hmg-6, Y73F8A.13, Y73F8A.12, fbxb-3, K05C4.8, tbc-20, W06D4.3, egrh-2, sre-47, erp-44.3, Y54G2A.44, spp-13, Y62H9A.7, gmap-2, lep-2, srz-58,
his-56, his-55, his-46, his-45, B0035.21, eri-7, eri-6, his-9, his-26, his-25, his-14, his-13, his-10, his-34, his-33, his-30, his-29, vha-9, F54C8.6, Y8A9A.2, hil-3, syp-4, H27M09.5, grl-3, spp-26,
hsp-3, C15H9.5, lgc-11, clec-223, pygl-1, Y61B8B.3, F20B6.6, clec-9, Y51B9A.5, fbxa-75, C25H3.7, tasp-1, rnf-113, K01G5.10, chmp-7, T24B8.7, trap-3, sec-61.B, F08G2.8, mig-39, ZK380.6, Y40A1A.3, mig-38, F40F11.3, lgc-31,
K09B11.4, mog-4, T08G5.3, F28H6.8, F43E12.1, C06G4.4, Y105C5A.1272, Y105C5A.1268, rpl-3, slc-9B.2, nhr-193, Y116A8A.6, Y116A8A.2, Y116A8A.150, frm-5.2, ZK262.2, F23A7.1, ceh-43, his-8, his-7, K05C4.9, Y7A5A.2, Y7A5A.13, cyp-14A4, srz-97,
clec-57, tub-2, Y71G12A.5, K11E4.1, K02D3.2, str-172, gpa-1, inft-2, latd-1, F19C6.4, F54E12.2, srh-246, ZK1053.2, epc-1, Y111B2A.12, zim-1, tent-5, K08D8.6, K08D8.1, M163.11, tbx-32, epn-1, tag-340, nhl-2, ssp-31,
arrd-17, T12D8.5, twk-21, col-63, rpn-3, hsp-110, K08F11.1, set-16, drr-2, iff-2, F54C9.14, cyp-43A1, idpp-5, aagr-3, cbp-1, C25F6.6, hmg-1.2, serp-1.1, srxa-8, hsp-60, Y22D7AL.10, Y66D12A.30, Y66D12A.1, pkd-2, lgc-52,
ugt-40, Y23H5B.3, ins-13, ubc-6, aka-1, C53C11.4, snu-23, spig-18, Y65B4A.2, rpl-35, Y18D10A.4, F39E9.14, set-21, rpl-7A, bath-35, bath-34, B0019.2, T22F3.2, lin-36, clc-23, zfp-3, K07C5.3, K07C5.13, srv-16, ahcy-1,
F07H5.13, sms-2, arr-1, lgc-26, lgc-25, eif-3.G, lmp-1, T01A4.9, Y105C5A.10, T28C12.6, ceh-53, B0395.3, ftt-2, T05A8.8, wdr-31, vps-32.1, srxa-9, icd-1, C56C10.7, hil-5, Y54F10BM.9, bet-2, T24B8.3, hpo-29, puf-9,
atat-2, mai-2, hsp-16.21, hsp-16.20, gei-4, sri-16, prx-1, eat-16, mgrn-1, dylt-2, best-8, spc-1, cdh-12, sri-17, nas-16, K03B8.14, K03B8.11, ZK682.7, F07G6.5, cng-1, F14H8.8, vps-25, F52E10.4, Y59A8B.24, F58D5.5,
mage-1, C01G10.14, din-1, atx-2, ecps-1, egl-30, C53H9.4, Y43F8B.28, Y43F8B.17, lsm-6, tba-1, cox-5B, W06H8.6, msp-65, pin-2, zen-4, cdc-48.1, C06A1.6, ZC506.1, F40H6.5, clc-10, R09E10.8, unc-31, F42A6.5, gpb-1,
F44E5.17, mtm-3, clec-266, rpa-2, ntl-2.1, epg-7, Y40C7B.4, F53E4.1, R05D7.3, F13C5.2, miz-1, nra-3, F39F10.2, K02E2.1, ppm-2, T26E3.4, vha-12, gst-7, pck-2, Y57A10C.9, T13G4.4, cebp-1, rpl-15, K11H12.1, twk-45,
rps-19, hsr-9, lin-66, epg-9, F42C5.9, elk-2, trap-2, ile-2, cnk-1, F20D1.3, F11C7.6, Y66H1A.8, F56H6.2, hil-4, grk-1, dmd-6, F19C6.2, let-526, unc-112, eef-1A.2, wip-1, larp-1, tbc-12, hil-7, kola-3,
Y54G2A.76, kin-29, F09C8.2, F02E8.4, dhhc-9, F48C1.3, mif-4, ipla-6, scpl-3, str-52, srbc-20, Y1A5A.1, C36E8.6, pqn-87, suca-1, ced-8, spat-2, mecr-2, zip-2, srh-2, icl-1, Y41E3.13, lin-59, hsp-1, clec-196,
fbxa-221, B0511.11, W06G6.9, W06G6.17, imp-2, enpl-1, casc-3, srpa-72, F08D12.12, Y47H10A.4, F46H5.2, dyf-13, apa-2, let-70, klc-1, atg-7, F23A7.8, F23A7.4, F31D5.6, rps-3A, ifet-1, spat-3, his-70, F21C10.10, spcs-3,
K12H4.5, K12H4.3, daf-19, unc-132, dnj-13, W08A12.2, F54D5.9, F57G12.1, srsx-6, sec-61.G, F32D8.7, F32D8.13, siah-1, crt-1, swsn-7, smgl-2, Y37E11AM.2, dnc-3, snrp-40.1, rev-3, atg-3, Y55F3AM.9, Y53G8AM.8, F08G12.3, mrps-2,
mrpl-4, Y53G8AM.2, cey-1, asp-19, mdl-1, ostd-1, nlp-62, fkb-6, F31D4.2, Y43F8C.3, cku-80, W06G6.20, W06G6.11, R07E5.7, madd-3, cct-7, T10B5.4, xbp-1, Y57G11C.51, C18B12.4, gst-20, pdi-2, hel-1, C26D10.4, ztf-3,
gsa-1, bath-46, Y57G11C.1130, R11G10.4, rgs-8.2, T24A6.1, unc-33, his-39, F56H6.13, dpy-23, pghm-1, F59A6.11, set-20, nhr-150, Y81B9A.1, ife-3, F22F1.2, B0348.10, F56F11.4, sqt-3, twf-2, E01G4.3, C55A6.10, C55A6.1, msp-57,
B0334.10, W05H12.4, C01A2.1, eor-2, C06A6.2, vab-10, F53C11.5, snt-5, F34H10.1, dpy-27, nud-2, czw-1, R11A5.3, F20D12.12, myrf-1, ile-1, C27C12.4, C27C12.1, attf-2, F09G2.2, F54F2.6, vps-39, zipt-11, rpa-4, W07G1.1,
vig-1, eelo-2, syd-2, pab-2, srf-5, set-25, Y71A12B.12, R07H5.16, ogt-1, F16B12.6, K09H9.7, fmi-1, arrd-24, lin-15B, T28B8.1, crh-1, arf-1, chd-7, lgg-2, unc-85, F17E5.2, rgs-4, mek-5, rif-1.1, F11E6.10,
C37A2.8, meic-1, dpy-17, lit-1, T09B4.5, lgg-1, tag-115, rpl-12, maa-1, C18D11.3, C43G2.3, gfrl-1, sto-4, hmp-1, oac-52, W03B1.5, rpl-13A, memb-1, lias-1, glit-1, dnj-14, coel-1, fzr-1, eel-1, acs-13,
Y39B6A.43, W04A8.9, W04A8.5, ltd-1, adm-2, aakg-4, C15H9.4, nhr-1, iffb-1, fbxa-66, Y39G8B.2, W04G5.8, W04G5.16, myrf-2, rpn-11, fbxa-111, K07D4.2, calu-1, xnp-1, tag-30, let-92, ech-2, swsn-1, npp-19, abt-2,
unc-73, Y38E10A.1, unc-14, rps-28, Y41D4B.4, nhr-48, rpms-1, F54D5.5, ztf-7, rbr-2, nmt-1, ndk-1, cert-1, B0205.9, mrck-1, crh-2, F13H8.2, pot-3, lpd-6, dscc-1, snf-7, bra-1, T09B4.3, hrpf-1, utx-1,
rpl-10a, Y71F9AL.9, pkhm-2, F38A1.8, wts-1, T20F10.2, malt-1, ceh-38, nhr-32, cnnm-2, R04E5.9, F02E9.5, vps-37, lin-54, apd-3, Y48C3A.20, T26A8.4, pdtf-1, hmg-11, clec-140, T05A7.6, rsp-2, rsp-1, cox-5A, acy-1,
K09H9.1, irld-1, rps-16, mut-15, fib-1, gpc-2, citk-1, pfs-2, agl-1, smg-8, K04B12.2, rps-24, gmeb-1, T07A9.14, F55A11.4, C36E6.2, ska-3, rps-12, T22B7.8, spcs-2, mrg-1, rpl-41.2, rpl-41.1, gnrr-1, M01D7.9,
ugt-24, C49A9.6, try-6, ubql-1, slc-17.6, rab-7, pdi-3, mex-1, W03C9.5, Y6D1A.1, kin-19, C37C3.9, C37C3.2, C37C3.18, tre-1, nhr-49, jhdm-1, immp-1, hat-1, gbf-1, dhhc-3, dad-1, M03C11.3, madf-9, cacn-1,
srh-170, madf-2, lin-40, T05C7.7, lin-13, his-72, T08B2.4, F47G3.3, M01H9.3, saps-1, raga-1, vps-33.2, set-26, selt-1.1, dnj-8, ZC395.5, tsr-2, wwp-1, pfn-2, icd-2, W07G4.2, Y51H4A.938, atf-6, jmjd-2, sqd-1,
sna-1, Y57G11C.5, R13A5.7, mep-1, lin-23, fem-1, drp-1, klp-13, mdt-1.2, F53C3.6, B0546.4, lido-17, W09C5.12, srx-125, rpl-18A, pdhb-1, dyf-3, cyc-2.1, Y17G9B.5, C31E10.6, C31E10.5, unc-84, K12H4.6, unc-37, rgs-8.1
